Organism: Homo sapiens
Source: Probes & Drugs

Targets (12):
- L3MBTL1 (L3MBTL histone methyl-lysine binding protein 1): biochemical pActivity 4.45
- HSD17B10 (hydroxysteroid 17-beta dehydrogenase 10): biochemical pActivity 4.75
- ALDH1A1 (aldehyde dehydrogenase 1 family member A1): biochemical pActivity 4.85
- TGR: biochemical pActivity 4.2
- SLC6A2 (solute carrier family 6 member 2): cellular pActivity 6.11
- HTR2B (5-hydroxytryptamine receptor 2B): cellular pActivity 6.95
- PTGS1 (prostaglandin-endoperoxide synthase 1): cellular pActivity 6.58
- TSHR (thyroid stimulating hormone receptor): biochemical pActivity 4.8
- MAPK1 (mitogen-activated protein kinase 1): biochemical pActivity 5.1
- PTGS2 (prostaglandin-endoperoxide synthase 2): cellular pActivity 6.24
- ALOX12 (arachidonate 12-lipoxygenase, 12S type): biochemical pActivity 4.9
- ALOX15 (arachidonate 15-lipoxygenase): biochemical pActivity 5.4

Compound: N,N'-DIPHENYL-P-PHENYLENEDIAMINE
